# hair follicle bulge stem cell

Organism: Homo sapiens
Source: Harmonizome dataset TISSUES Text-mining Tissue Protein Expression Evidence Scores
Set type: tissue
Association: protein-tissue associations from automated text-mining of biomedical literature
Measurement: association by text-mining

The putative bulge stem cells can contribute to the epidermis, outer root sheath, inner root sheath, hair shaft and sebaceous gland. (BRENDA Tissue and Enzyme Source Ontology, BTO_0004905)

Genes (68):
- KRT15 (keratin 15)
- CD200 (CD200 molecule)
- EGFL6 (EGF like domain multiple 6)
- LHX2 (LIM homeobox 2)
- LRIG1 (leucine rich repeats and immunoglobulin like domains 1)
- CD34 (CD34 molecule)
- MED1 (mediator complex subunit 1)
- NPNT (nephronectin)
- LGR5 (leucine rich repeat containing G protein-coupled receptor 5)
- POFUT1 (protein O-fucosyltransferase 1)
- LGR6 (leucine rich repeat containing G protein-coupled receptor 6)
- DKK3 (dickkopf Wnt signaling pathway inhibitor 3)
- HOXC13 (homeobox C13)
- DKK4 (dickkopf Wnt signaling pathway inhibitor 4)
- WNT16 (Wnt family member 16)
- DSG1 (desmoglein 1)
- KRT10 (keratin 10)
- SIN3A (SIN3 transcription regulator family member A)
- PHLDA1 (pleckstrin homology like domain family A member 1)
- NES (nestin)
- FST (follistatin)
- ITGA6 (integrin subunit alpha 6)
- KRT14 (keratin 14)
- RBPJ (recombination signal binding protein for immunoglobulin kappa J region)
- BMP5 (bone morphogenetic protein 5)
- DLX3 (distal-less homeobox 3)
- GAS1 (growth arrest specific 1)
- FLG (filaggrin)
- GLI1 (GLI family zinc finger 1)
- WNT7B (Wnt family member 7B)
- WIF1 (Wnt inhibitory factor 1)
- CD24 (CD24 molecule)
- KRT19 (keratin 19)
- WNT7A (Wnt family member 7A)
- CLEC2A (C-type lectin domain family 2 member A)
- WNT10B (Wnt family member 10B)
- PDSS1 (decaprenyl diphosphate synthase subunit 1)
- FZD1 (frizzled class receptor 1)
- S100A6 (S100 calcium binding protein A6)
- DIO2 (iodothyronine deiodinase 2)
- SOX9 (SRY-box transcription factor 9)
- RIPK1 (receptor interacting serine/threonine kinase 1)
- NECTIN1 (nectin cell adhesion molecule 1)
- KRT1 (keratin 1)
- NANOG (Nanog homeobox)
- CASK (calcium/calmodulin dependent serine protein kinase)
- DSG3 (desmoglein 3)
- LORICRIN (loricrin cornified envelope precursor protein)
- SMARCA4 (SWI/SNF related BAF chromatin remodeling complex subunit ATPase 4)
- LEF1 (lymphoid enhancer binding factor 1)
- NOTCH1 (notch receptor 1)
- SMO (smoothened, frizzled class receptor)
- HDAC2 (histone deacetylase 2)
- NID1 (nidogen 1)
- ILK (integrin linked kinase)
- FBN1 (fibrillin 1)
- NFATC1 (nuclear factor of activated T cells 1)
- TFRC (transferrin receptor)
- S100A4 (S100 calcium binding protein A4)
- UCP3 (uncoupling protein 3)
- CADM1 (cell adhesion molecule 1)
- RUNX1 (RUNX family transcription factor 1)
- JAG1 (jagged canonical Notch ligand 1)
- CLDN1 (claudin 1)
- KLF4 (KLF transcription factor 4)
- MCAM (melanoma cell adhesion molecule)
- CLDN7 (claudin 7)
- HDAC1 (histone deacetylase 1)
